microRNA set: Barr body (GO:0001740)
Species: Mus musculus
Database: miEAA, GO Annotations indirect mature

microRNAs (1):
- mmu-miR-340-5p
